Organism: Mus musculus (genes given as human orthologs)
Source: Harmonizome dataset Allen Brain Atlas Adult Mouse Brain Tissue Gene Expression Profiles
Set type: tissue
Association: gene-tissue associations by differential expression of gene across tissues
Measurement: gene expression by in situ hybridization

High expression (232):
KIF12 CIDEA SPACA3 ADAMDEC1 ZNF169 RPA2 TPD52L3 NUBP1 FKBP11 TMIGD1 FLT4 TUBB2A EXOC2 BUD23 STAT2 NOL6 SAMD3 TGFB1I1 HSF2BP GET3 OR51I1 KCTD15 SLC7A2 SPMIP9 ERICH1
ETFBKMT MOGS ZFAND2A CDCP2 SAP30L SLC4A9 HOXB4 YTHDF3 HOXD9 STK31 BRIX1 POLR3G ICAM4 PYCR3 ARMCX6 ATPSCKMT GSDME ZNF800 MIPOL1 RRAGA PLXNA3 RBM46 RND3 ASPRV1 ASB12
WDR41 KDM2B CLTA MNAT1 NFASC LSM4 SAMD11 ZDHHC19 SGCA RNF113A PRR14L TATDN1 COQ7 SYT15 PRRT4 EFCAB11 PPL COPE TMPRSS12 TMEM62 NUDT7 RARS1 TMEM87A GDAP2 NDUFAB1
PLG REG3A RAB8A LDHC KRT16 SMU1 GPR143 NSUN2 TOPBP1 INA MRPL12 DNAAF11 MAP1A GINS4 GSDMD PRAM1 RNASEH2A LIPH TGM1 LMO1 RTN2 POMT1 KCNH6 AP1G2 NDUFB4
ANO4 GFRA4 FNDC10 ARHGAP35 KAT2B BCL6B PRELID3B PWWP2B FAABTP LRBA NR1D2 ERCC5 STYXL1 ZZEF1 NOL9 UBLCP1 CPD WDR5B TEPSIN CA1 UPK3BL1 AKAP10 HMG20B ADAMTSL5 TRAPPC2
TBC1D31 SDR39U1 UAP1 MRPL45 TXNDC9 CD48 EPRS1 SLC38A2 NDUFB10 BLMH SURF2 EID3 SFTPD DBX1 C19orf81 CDV3 KLHL24 BANK1 SPDYA TALDO1 SMURF1 AGMAT KATNIP DIAPH3 COL14A1
GATM HSPB2 SPAG9 PLD1 KCNQ4 ZBTB25 S100A14 USP25 GALK1 C10orf88 BTF3L4 PTCD2 NINJ2 RNASEH2C LETMD1 CYB5D1 SIAH3 PIGQ CASP14 ZNF790 MAP3K13 IFT122 TSLIG3C MAT1A TICRR
SLC45A3 PFN2 CUEDC2 ATP8B1 LAMTOR4 DIPK1A MRPS22 GLRA4 APOBEC2 RETSAT ACTA1 ALDOC MPPE1 PFN3 CYP4F8 FES HPN HAO1 TARS2 MVB12B SLC35A3 RASSF6 YPEL5 MRPS35 KIAA1614
CHD9 PHOSPHO1 LBH TMEM207 HMOX1 MTO1 TTC9C DUS1L CLPB SPRTN KRT13 TSFM MRPL39 GRM8 MRPL47 APLP1 MUC6 SLC9A1 SALL4 LRRIQ4 PCYT2 IARS2 MRPL18 ATP5MJ LYSMD1
MIEN1 EEA1 B3GALT4 HGSNAT SMG9 ZNF296 ACADM

Low expression (301):
MRGPRX4, MEIOC, ALOX12B, UNC5D, OSR2, SH3BP2, SH2D6, C8G, SLC46A2, NCCRP1, FSHR, FAM110D, NPFF, LOC152586, C8orf76, GPR35, HS1BP3, ZNF551, TMPRSS11E, RAD51C, RFX6, NDP, ZNF865, DEFB116, GPR20,
PGK2, FOXG1, MTARC2, NPAS2, AQP2, CXCR1, ADAMTS20, DNAJB13, OR4K2, MRO, TCEANC, MGST2, ADAMTSL1, SLC22A16, SPAM1, CFAP96, OR5J2, OR1Q1, DDX6, PDZRN3, CNOT8, BSX, PIWIL4, RS1, NMU,
ZBTB37, PKNOX2, CCK, LRRC8B, MERTK, NSMCE4A, CYP3A7, TNFRSF18, SIX5, OR6B1, B4GALT4, TICAM1, FMN1, KPTN, AP1S3, SPHK2, VWDE, MYH13, LPAR5, SNX33, SLC22A6, FZD3, ARGLU1, CLDN19, DIPK1C,
SERP2, BRD2, CD53, TNS3, P2RY6, OR10J5, FER1L5, CPNE2, TSLIG2, NSL1, CCDC177, RNF169, CD300LB, CHP2, TERB1, HIF3A, KCNG3, PATE2, SEMA4C, TROAP, TMOD4, IRF5, SYT16, E2F5, PCDHGA10,
KIF4A, MARVELD1, COL8A2, DBX2, LRRC38, SNRNP40, FOXC1, MAN1C1, GCFC2, ALAS2, SLC38A11, PDLIM5, C1QTNF9B, ADAP2, RASAL3, L3MBTL3, PAQR6, CYRIA, FAP, LMTK3, GOLGA2, C16orf96, LOC102288414, OR2T6, KL,
H2AC15, PMCH, PLA2G4F, ARMC10, KAT2A, CD84, CDH15, AP5B1, BMP2, MTRF1L, ARL4A, CCDC63, ZBTB44, STKLD1, TDRD5, FRMD6, SELENON, HIC1, CRY1, UCHL5, ITGB2, NADK, SUSD5, CTRB2, KLHL41,
LAMC2, COQ4, ERBIN, AMN1, SLC36A2, SLC39A8, KDM6A, DLX4, FKBP10, EFCAB9, NOC4L, GLDC, QSOX2, TMEM263, GCM2, SASH3, TIGD5, MBD2, PCDHGB3, JADE3, ADGRD1, OSGEP, THEMIS, AMPD1, ACTRT3,
HPS1, TRPC7, SLC35D4, YPEL1, NDST1, LYRM9, AP3D1, EFNA2, SLC9A3, TAS2R31, SGIP1, GLCE, ARL13A, GPA33, IL17RE, ACSS1, PREX2, ADAM18, CSTF3, ATF5, TAC1, SLC13A2, GNB4, THBS4, ITGAL,
RHBG, GAL3ST3, IL18, NUMBL, C5, GKN2, STUM, OTUB2, KCNF1, C1QTNF3, ITLN1, CHCHD4, UNC5C, SLC66A1, KMT2C, DRD1, BRDT, EPHA2, GIPR, LAMP3, NWD2, RGS12, LOC100132146, PDX1, BAZ1A,
ATP7A, CBLC, DCLRE1A, ARL15, CHST11, RNH1, RNFT1, SIPA1L1, PRELID2, NR3C1, QRFP, H2BC18, SMPD3, PLA2R1, ZC3H6, MMS19, SUSD6, POLQ, NFYA, TOM1L1, PPIL6, OR13A1, ALG3, GBX1, CD300LD,
FREM2, SEC61A1, ARHGEF39, SPACA1, SEPTIN5, SAFB, MAPK4, PTPRA, ARID5A, DPPA2, REG3G, DHTKD1, GUF1, PBX2, TJP1, SERPINB2, LIAT1, APH1B, ZNF445, IL21R, CDH12, OPN4, RAB8B, SMAGP, LSM6,
NRROS, TMEM82, PPWD1, RWDD3, SPAG8, DDX3Y, PLEKHA5, TMEM114, CBR4, OPN3, FBXL3, PRRG3, SLMAP, RIPOR2, TFCP2L1, MMD, RBM44, TTPA, CASQ2, CFAP157, TUBAL3, AMT, DNAI3, NHEJ1, BOC,
AJAP1

Set: lateral part of r4B
